# Tie2 Signaling

Organism: Homo sapiens
Source: Harmonizome dataset Reactome Pathways 2024
Set type: pathway
Association: protein-pathway associations from curated pathways
Measurement: association by literature curation

Genes (18):
- PIK3CA (phosphatidylinositol-4,5-bisphosphate 3-kinase catalytic subunit alpha)
- GRB14 (growth factor receptor bound protein 14)
- NRAS (NRAS proto-oncogene, GTPase)
- SHC1 (SHC adaptor protein 1)
- HRAS (HRas proto-oncogene, GTPase)
- ANGPT4 (angiopoietin 4)
- PTPN11 (protein tyrosine phosphatase non-receptor type 11)
- PIK3CB (phosphatidylinositol-4,5-bisphosphate 3-kinase catalytic subunit beta)
- GRB7 (growth factor receptor bound protein 7)
- KRAS (KRas proto-oncogene, GTPase)
- TEK (TEK receptor tyrosine kinase)
- GRB2 (growth factor receptor bound protein 2)
- PIK3R1 (phosphoinositide-3-kinase regulatory subunit 1)
- SOS1 (SOS Ras/Rac guanine nucleotide exchange factor 1)
- PIK3R2 (phosphoinositide-3-kinase regulatory subunit 2)
- DOK2 (docking protein 2)
- ANGPT2 (angiopoietin 2)
- ANGPT1 (angiopoietin 1)

Link: https://reactome.org/PathwayBrowser/#/R-HSA-210993
